GO term: endonucleolytic cleavage in ITS1 to separate SSU-rRNA from 5.8S rRNA and LSU-rRNA from tricistronic rRNA transcript (SSU-rRNA, 5.8S rRNA, LSU-rRNA)
Species: Sus scrofa
Database: Gene Ontology annotations
Description: Endonucleolytic cleavage between the SSU-rRNA and the 5.8S rRNA of an rRNA molecule originally produced as a tricistronic rRNA transcript that contained the Small SubUnit (SSU) rRNA, the 5.8S rRNA, and the Large SubUnit (LSU) rRNA, in that order, from 5' to 3' along the primary transcript.
Identifier: GO:0000447
Parent terms: is a endonucleolytic cleavage of tricistronic rRNA transcript (SSU-rRNA, 5.8S rRNA, LSU-rRNA); part of maturation of SSU-rRNA from tricistronic rRNA transcript (SSU-rRNA, 5.8S rRNA, LSU-rRNA); part of maturation of 5.8S rRNA from tricistronic rRNA transcript (SSU-rRNA, 5.8S rRNA, LSU-rRNA)
Aspect: biological process
Evidence codes: IBA biological aspect of ancestor

Genes annotated directly: involved in, IBA (8):
ABT1, FCF1, KRI1, NOP9, RRS1, POP1, RPS21, RRP9
